Organism: Caenorhabditis elegans
Source: WormEnrichr library GO Cellular Component AutoRIF Predicted zscore
Set type: genes predicted for the term from their co-expression with genes already linked to it

Genes (200):
C39D10.7 T23B12.6 vit-4 puf-7 vit-6 spn-4 lys-7 F55A11.7 F31F6.2 try-14 oops-1 acs-13 pipp-4P acs-19 chs-1 ppm-1.A ctns-1 gld-1 enol-1 tcc-1 lin-45 puf-5 pitr-1 egg-1 elli-1
C01F1.6 wip-1 egg-3 C44B7.5 hxk-1 lst-4 cey-3 mex-5 scav-2 ptc-1 slfl-5 sqv-2 cht-3 paqr-1 ima-2 lin-41 pod-1 vit-1 perm-1 T01C3.3 tbh-1 perm-5 mex-1 cgh-1 lin-23
plin-1 dgtr-1 tdc-1 gtbp-1 hrg-14 C50E3.5 memi-1 ttr-51 wago-1 F54E12.2 C10G8.4 sel-11 memi-3 btbd-10 lsl-1 vha-7 rme-2 ubxn-6 marc-3 perm-4 hum-1 frm-10 R10H10.7 gldi-5 parp-1
algn-9 ikke-1 pho-5 rnp-8 T05E12.3 oma-2 nfx-1 D2096.12 T10C6.6 F53C11.5 bath-40 egg-6 skn-1 acs-4 T24D1.3 gln-5 car-1 gldi-2 T05A7.1 memi-2 F45F2.10 osta-3 kars-1 inx-8 cpg-1
perm-2 cyp-31A2 cpg-2 pygl-1 vit-3 abi-1 acly-2 C17G1.2 aka-1 sqv-1 F54F7.2 T04G9.7 C53B7.2 cye-1 spe-39 xnd-1 vacl-14 rbg-3 cdc-48.1 far-2 ced-3 ule-3 suco-1 T09F3.2 hrdl-1
daz-1 hpo-40 nhr-66 cey-2 gfat-1 dagl-2 bath-44 cbd-1 F43D2.2 T19B4.5 B0403.3 vsra-1 F54D11.3 C06A1.4 F19B10.5 T04A8.7 skat-1 cyld-1 npp-9 Y59A8B.21 egg-2 skpo-1 R04D3.3 F31F6.1 sqv-7
pup-2 W01F3.2 cpn-1 zif-1 ddo-3 hrde-1 szy-4 rev-3 lip-1 vit-2 sahd-1 F35G2.1 C27C12.3 inx-9 plk-3 Y105C5B.15 C27D9.1 lotr-1 puf-11 wee-1.3 gfat-2 unc-60 C25A11.10 sel-5 rskn-1
F58G1.2 vit-5 dpf-5 K07A1.13 Y49G5B.1 zyg-11 K08E4.3 bre-3 ZK973.1 best-20 rml-1 wdr-5.3 vps-35 D1054.10 cup-16 cpar-1 W06B4.1 xrep-4 sqv-5 dab-1 ptr-2 puf-3 kin-4 uba-1 gla-3

Set: vacuole (GO:0005773)
